Organism: Homo sapiens
Source: Enrichr library Orphanet Augmented 2021
Set type: genes associated with a disease
Resource: http://www.orphadata.org/

Genes (104):
- ABCA7 (ATP binding cassette subfamily A member 7)
- ACP5 (acid phosphatase 5, tartrate resistant)
- ADA2 (adenosine deaminase 2)
- ADORA3 (adenosine A3 receptor)
- AIF1 (allograft inflammatory factor 1)
- ALOX5 (arachidonate 5-lipoxygenase)
- AOAH (acyloxyacyl hydrolase)
- APOBR (apolipoprotein B receptor)
- APOE (apolipoprotein E)
- ARAP1 (ArfGAP with RhoGAP domain, ankyrin repeat and PH domain 1)
- C1QA (complement C1q A chain)
- C1QB (complement C1q B chain)
- C1QC (complement C1q C chain)
- CCDC88B (coiled-coil and HOOK domain protein 88B)
- CD14 (CD14 molecule)
- CD163 (CD163 molecule)
- CD300A (CD300a molecule)
- CD300LF (CD300 molecule like family member f)
- CD4 (CD4 molecule)
- CD53 (CD53 molecule)
- CD74 (CD74 molecule)
- CD86 (CD86 molecule)
- CDH23 (cadherin related 23)
- CHI3L1 (chitinase 3 like 1)
- CLEC10A (C-type lectin domain containing 10A)
- CLEC5A (C-type lectin domain containing 5A)
- CSF1R (colony stimulating factor 1 receptor)
- CSF3R (colony stimulating factor 3 receptor)
- CTSH (cathepsin H)
- CYBB (cytochrome b-245 beta chain)
- CYP27A1 (cytochrome P450 family 27 subfamily A member 1)
- CYTH4 (cytohesin 4)
- DENND1C (DENN domain containing 1C)
- FCER1G (Fc epsilon receptor Ig)
- FCGBP (Fc gamma binding protein)
- FCGR1A (Fc gamma receptor Ia)
- FCGR1CP (Fc gamma receptor Ic, pseudogene)
- FCGR2B (Fc gamma receptor IIb)
- FCGR2C (Fc gamma receptor IIc (gene/pseudogene))
- FCGR3A (Fc gamma receptor IIIa)
- FGD2 (FYVE, RhoGEF and PH domain containing 2)
- FGR (FGR proto-oncogene, Src family tyrosine kinase)
- FOLR2 (folate receptor beta)
- FPR3 (formyl peptide receptor 3)
- HCK (HCK proto-oncogene, Src family tyrosine kinase)
- HK3 (hexokinase 3)
- HSPA7 (heat shock protein family A (Hsp70) member 7 (pseudogene))
- IL10RA (interleukin 10 receptor subunit alpha)
- INPP5D (inositol polyphosphate-5-phosphatase D)
- ITGAM (integrin subunit alpha M)
- ITGAX (integrin subunit alpha X)
- ITGB2 (integrin subunit beta 2)
- JAML (junction adhesion molecule like)
- KCNQ1 (potassium voltage-gated channel subfamily Q member 1)
- LAIR1 (leukocyte associated immunoglobulin like receptor 1)
- LGALS9 (galectin 9)
- LILRB2 (leukocyte immunoglobulin like receptor B2)
- LILRB4 (leukocyte immunoglobulin like receptor B4)
- LY86 (lymphocyte antigen 86)
- LYZ (lysozyme)
- MMP9 (matrix metallopeptidase 9)
- MNDA (myeloid cell nuclear differentiation antigen)
- MPEG1 (macrophage expressed 1)
- MRC1 (mannose receptor C-type 1)
- MS4A14 (membrane spanning 4-domains A14)
- MS4A4A (membrane spanning 4-domains A4A)
- MS4A6A (membrane spanning 4-domains A6A)
- MS4A7 (membrane spanning 4-domains A7)
- MYO15B (myosin XVB)
- MYO1F (myosin IF)
- NCF1B (neutrophil cytosolic factor 1B (pseudogene))
- NCF1C (neutrophil cytosolic factor 1C (pseudogene))
- NCF4 (neutrophil cytosolic factor 4)
- NFAM1 (NFAT activating protein with ITAM motif 1)
- OXER1 (oxoeicosanoid receptor 1)
- PARVG (parvin gamma)
- PIK3R5 (phosphoinositide-3-kinase regulatory subunit 5)
- PLA2G7 (phospholipase A2 group VII)
- PLCB2 (phospholipase C beta 2)
- PTAFR (platelet activating factor receptor)
- PTK2B (protein tyrosine kinase 2 beta)
- PTPN6 (protein tyrosine phosphatase non-receptor type 6)
- RNASE6 (ribonuclease A family member 6)
- RNASET2 (ribonuclease T2)
- SIGLEC1 (sialic acid binding Ig like lectin 1)
- SIGLEC7 (sialic acid binding Ig like lectin 7)
- SIGLEC9 (sialic acid binding Ig like lectin 9)
- SLA (Src like adaptor)
- SLAMF8 (SLAM family member 8)
- SLC6A12 (solute carrier family 6 member 12)
- SLCO2B1 (solute carrier organic anion transporter family member 2B1)
- SORL1 (sortilin related receptor 1)
- SPI1 (Spi-1 proto-oncogene)
- STAB1 (stabilin 1)
- TLR2 (toll like receptor 2)
- TMC6 (transmembrane channel like 6)
- TMC8 (transmembrane channel like 8)
- TMEM176A (transmembrane protein 176A)
- TMEM176B (transmembrane protein 176B)
- TMIGD3 (transmembrane and immunoglobulin domain containing 3)
- TREM2 (triggering receptor expressed on myeloid cells 2)
- TYROBP (transmembrane immune signaling adaptor TYROBP)
- VSIG4 (V-set and immunoglobulin domain containing 4)
- WDFY4 (WDFY family member 4)

Gene set: NON RARE IN EUROPE: Alzheimer disease ORPHA:238616
